Gene set: Disorders of folate metabolism and transport
Species: Homo sapiens
Database: Harmonizome dataset WikiPathways Pathways 2024
Link: https://www.wikipathways.org/pathways/WP4259.html
Set type: pathway
Association: protein-pathway associations from curated pathways
Measurement: association by literature curation

Genes (19):
TYMS, FTCD, ATIC, FOLR1, MTHFD2L, SHMT2, MTHFD1, GART, MTR, DHFR, ALDH1L1, SHMT1, MTHFR, MTHFS, ALDH1L2, QDPR, SLC46A1, SLC19A1, MTHFD2
